# host-mediated suppression of viral genome replication

Organism: Drosophila melanogaster
Source: Gene Ontology annotations
Aspect: biological process
Evidence codes: IMP mutant phenotype

A process in which a host organism interferes with, inhibits or disrupts viral genome replication.

Genes annotated directly (1):
- mir-8 (mir-8 stem loop): involved in, IMP PMID:28691661

Identifier: GO:0044828
Synonyms: negative regulation by host of viral genome replication
Parent terms: is a host-mediated perturbation of viral process
Regulates: negatively regulates viral genome replication
